Organism: Homo sapiens
Source: Harmonizome dataset COMPARTMENTS Curated Protein Localization Evidence Scores
Set type: cellular component
Association: protein-cellular component associations by integrating evidence from manual literature curation
Measurement: association by literature curation

Genes (19):
- MRPS17 (mitochondrial ribosomal protein S17)
- KGD4 (alpha-ketoglutarate dehydrogenase subunit 4)
- ZNF713 (zinc finger protein 713)
- MRPS21 (mitochondrial ribosomal protein S21)
- MRPS22 (mitochondrial ribosomal protein S22)
- MRPS24 (mitochondrial ribosomal protein S24)
- MRPS26 (mitochondrial ribosomal protein S26)
- MRPS28 (mitochondrial ribosomal protein S28)
- MRPL42 (mitochondrial ribosomal protein L42)
- MRPS18C (mitochondrial ribosomal protein S18C)
- MRPS9 (mitochondrial ribosomal protein S9)
- MRPS16 (mitochondrial ribosomal protein S16)
- MRPS15 (mitochondrial ribosomal protein S15)
- MRPS18A (mitochondrial ribosomal protein S18A)
- MRPS18B (mitochondrial ribosomal protein S18B)
- MRPS33 (mitochondrial ribosomal protein S33)
- MRPS11 (mitochondrial ribosomal protein S11)
- MRPS35 (mitochondrial ribosomal protein S35)
- MRPS31 (mitochondrial ribosomal protein S31)

Set: organellar small ribosomal subunit
The smaller of the two subunits of an organellar ribosome. (Gene Ontology, GO_0000314)
